Organism: Bos taurus
Source: Gene Ontology annotations
Aspect: cellular component
Evidence codes: IBA biological aspect of ancestor; IEA electronic annotation; ISS sequence or structural similarity

Genes annotated directly (10):
- ATP6V1G3 (ATPase H+ transporting V1 subunit G3): part of, IEA
- ATP6V1G1 (ATPase H+ transporting V1 subunit G1): part of, IEA
- ATP6V0D1 (ATPase H+ transporting V0 subunit d1): part of, IEA; IBA
- ATP6V1B1 (ATPase H+ transporting V1 subunit B1): part of, ISS PMID:14585495
- VMA22: part of, ISS; IBA
- ATP6V0A4 (ATPase H+ transporting V0 subunit a4): part of, IBA; IEA
- ATP6V0D2 (ATPase H+ transporting V0 subunit d2): part of, IBA; IEA
- ATP6V0A2 (ATPase H+ transporting V0 subunit a2): part of, IBA
- ATP6V0A1 (ATPase H+ transporting V0 subunit a1): part of, IBA
- ATP6V1G2 (ATPase H+ transporting V1 subunit G2): part of, IEA

Further genes annotated to more specific terms (17):
- ATP6V1D (ATPase H+ transporting V1 subunit D)
- SPAAR (small regulatory polypeptide of amino acid response)
- ATP6V1B2 (ATPase H+ transporting V1 subunit B2)
- ATP6V1H (ATPase H+ transporting V1 subunit H)
- TCIRG1 (T cell immune regulator 1, ATPase H+ transporting V0 subunit a3)
- ATP6V0E1 (ATPase H+ transporting V0 subunit e1)
- ATP6V1A (ATPase H+ transporting V1 subunit A)
- LOC101905465
- ATP6V1C1 (ATPase H+ transporting V1 subunit C1)
- ATP6V0E2 (ATPase H+ transporting V0 subunit e2)
- ATP6AP2 (ATPase H+ transporting accessory protein 2)
- ATP6V0B (ATPase H+ transporting V0 subunit b)
- ATP6V1E1 (ATPase H+ transporting V1 subunit E1)
- ATP6V0C (ATPase H+ transporting V0 subunit c)
- RNASEK (ribonuclease K)
- ATP6V1F (ATPase H+ transporting V1 subunit F)
- ATP6V1E2 (ATPase H+ transporting V1 subunit E2)

GO term: vacuolar proton-transporting V-type ATPase complex
A proton-transporting two-sector ATPase complex found in the vacuolar membrane, where it acts as a proton pump to mediate acidification of the vacuolar lumen.
Identifier: GO:0016471
Synonyms: vacuolar hydrogen-translocating V-type ATPase complex
Parent terms: is a proton-transporting V-type ATPase complex; part of vacuolar membrane
Child terms with annotated genes: vacuolar proton-transporting V-type ATPase, V0 domain (12); vacuolar proton-transporting V-type ATPase, V1 domain (12); lysosomal proton-transporting V-type ATPase complex (3)
